# 15q24 microdeletion syndrome ORPHA:94065

Organism: Homo sapiens
Source: Enrichr library Orphanet Augmented 2021
Set type: genes associated with a disease
Resource: http://www.orphadata.org/

Genes (101):
- MSH6 (mutS homolog 6)
- CTCF (CCCTC-binding factor)
- ADAR (adenosine deaminase RNA specific)
- FUBP1 (far upstream element binding protein 1)
- HNRNPU (heterogeneous nuclear ribonucleoprotein U)
- CDK12 (cyclin dependent kinase 12)
- PLAGL2 (PLAG1 like zinc finger 2)
- SIN3A (SIN3 transcription regulator family member A)
- POLR2A (RNA polymerase II subunit A)
- EP300 (EP300 lysine acetyltransferase)
- MAML1 (mastermind like transcriptional coactivator 1)
- USP42 (ubiquitin specific peptidase 42)
- YLPM1 (YLP motif containing 1)
- ZKSCAN8 (zinc finger with KRAB and SCAN domains 8)
- ARID2 (AT-rich interaction domain 2)
- ASXL2 (ASXL transcriptional regulator 2)
- MBTD1 (mbt domain containing 1)
- SPEN (spen family transcriptional repressor)
- BAZ2A (bromodomain adjacent to zinc finger domain 2A)
- SP1 (Sp1 transcription factor)
- FAM117B (family with sequence similarity 117 member B)
- CREBBP (CREB binding lysine acetyltransferase)
- TOPBP1 (DNA topoisomerase II binding protein 1)
- GATAD2B (GATA zinc finger domain containing 2B)
- PAXIP1 (PAX interacting protein 1)
- MDC1 (mediator of DNA damage checkpoint 1)
- ALMS1 (ALMS1 centrosome and basal body associated protein)
- KMT2A (lysine methyltransferase 2A)
- EP400 (E1A binding protein p400)
- POM121C (POM121 transmembrane nucleoporin C)
- TCF20 (transcription factor 20)
- PABPC1 (poly(A) binding protein cytoplasmic 1)
- TRRAP (transformation/transcription domain associated protein)
- PHF8 (PHD finger protein 8)
- ZNF107 (zinc finger protein 107)
- KDM2B (lysine demethylase 2B)
- RAD21 (RAD21 cohesin complex component)
- KMT2D (lysine methyltransferase 2D)
- SETD5 (SET domain containing 5)
- ZBTB39 (zinc finger and BTB domain containing 39)
- SETD2 (SET domain containing 2, histone lysine methyltransferase)
- SCAF8 (SR-related CTD associated factor 8)
- DCAF1 (DDB1 and CUL4 associated factor 1)
- SENP1 (SUMO specific peptidase 1)
- TET3 (tet methylcytosine dioxygenase 3)
- CHD8 (chromodomain helicase DNA binding protein 8)
- SMARCC1 (SWI/SNF related BAF chromatin remodeling complex subunit C1)
- DIDO1 (death inducer-obliterator 1)
- POGZ (pogo transposable element derived with ZNF domain)
- RPRD2 (regulation of nuclear pre-mRNA domain containing 2)
- MED12 (mediator complex subunit 12)
- GPATCH8 (G-patch domain containing 8)
- ARID1A (AT-rich interaction domain 1A)
- CHD1 (chromodomain helicase DNA binding protein 1)
- EMSY (EMSY transcriptional repressor, BRCA2 interacting)
- BCOR (BCL6 corepressor)
- SMC3 (structural maintenance of chromosomes 3)
- RBM12 (RNA binding motif protein 12)
- BPTF (bromodomain PHD finger transcription factor)
- KAT6A (lysine acetyltransferase 6A)
- RFX7 (regulatory factor X7)
- SF3A1 (splicing factor 3a subunit 1)
- PASK (PAS domain containing serine/threonine kinase)
- CTDSPL2 (CTD small phosphatase like 2)
- PROSER1 (proline and serine rich 1)
- POU2F1 (POU class 2 homeobox 1)
- SAP130 (Sin3A associated protein 130)
- IREB2 (iron responsive element binding protein 2)
- MED1 (mediator complex subunit 1)
- POM121 (POM121 transmembrane nucleoporin)
- HCFC1 (host cell factor C1)
- ZNF609 (zinc finger protein 609)
- LATS1 (large tumor suppressor kinase 1)
- RFWD3 (ring finger and WD repeat domain 3)
- MSL2 (MSL complex subunit 2)
- CNOT1 (CCR4-NOT transcription complex subunit 1)
- KANSL1 (KAT8 regulatory NSL complex subunit 1)
- PRPF8 (pre-mRNA processing factor 8)
- TAF1 (TATA-box binding protein associated factor 1)
- CASP2 (caspase 2)
- SRCAP (Snf2 related CREBBP activator protein)
- EIF4B (eukaryotic translation initiation factor 4B)
- TAF4 (TATA-box binding protein associated factor 4)
- PHF12 (PHD finger protein 12)
- KDM2A (lysine demethylase 2A)
- NUP160 (nucleoporin 160)
- HNRNPUL1 (heterogeneous nuclear ribonucleoprotein U like 1)
- PRKDC (protein kinase, DNA-activated, catalytic subunit)
- KDM3B (lysine demethylase 3B)
- KNTC1 (kinetochore associated 1)
- CCNT1 (cyclin T1)
- SCAF4 (SR-related CTD associated factor 4)
- ADNP (activity dependent neuroprotector homeobox)
- SON (SON DNA and RNA binding protein)
- HNRNPA1 (heterogeneous nuclear ribonucleoprotein A1)
- UBR5 (ubiquitin protein ligase E3 component n-recognin 5)
- SNRNP200 (small nuclear ribonucleoprotein U5 subunit 200)
- PRRC2C (proline rich coiled-coil 2C)
- NUP153 (nucleoporin 153)
- SMC1A (structural maintenance of chromosomes 1A)
- CBL (Cbl proto-oncogene)
